cellular response to hydroxyurea
Aspergillus nidulans FGSC A4, Gene Ontology annotations

Any process that results in a change in state or activity of a cell (in terms of movement, secretion, enzyme production, gene expression, etc.) as a result of a hydroxyurea stimulus.

Identifier: GO:0072711
Synonyms: cellular response to HU
Parent terms: is a response to hydroxyurea; is a cellular response to nitrogen compound
Aspect: biological process
Evidence codes: IEA electronic annotation

Genes annotated directly (1):
- ANIA_03927 (inositol phosphosphingolipid phospholipase): involved in, IEA
